Term: dyskeratosis congenita
Species: Homo sapiens
Database: DISEASES (Jensen lab), knowledge channel; confidence from 1 to 5
Description: A skin disease characterized by cutaneous pigmentation, premature graying, dystrophy of the nails, leukoplakia of the oral mucosa, continuous lacrimation due to atresia of the lacrimal ducts, often thrombocytopenia, anemia, testicular atrophy in the male carriers and predisposition to cancer.
Identifier: DOID:2729
Parent terms: is a digenic disease; is a Skin Abnormalities; is a Genetic Skin Diseases

Genes annotated directly (2):
- CTC1 (CST telomere replication complex component 1): confidence 5, MedlinePlus
- TERC (telomerase RNA component): confidence 5, MedlinePlus

Genes annotated directly: confidence 4, UniProtKB-KW (6):
ABCB6, TYMS, ACD, DCLRE1B, PARN, ENOSF1

Genes annotated directly: confidence 5, MedlinePlus | confidence 4, UniProtKB-KW (7):
DKC1 NHP2 NOP10 RTEL1 TERT TINF2 WRAP53
